Organism: Homo sapiens
Source: Enrichr library BioPlex 2017
Set type: proteins that physically interact with the named protein or belong to its complex
Resource: http://bioplex.hms.harvard.edu/

Genes (12):
LYPD3, CAV3, DPEP1, CTDSP2, BZW2, IL13RA2, YIPF3, SPPL2B, FNDC5, SLC34A2, SMPD3, CYB5A

Set: ENDOD1
